Relations of Homo sapiens TSPAN14 in MSigDB transcription factor motif sets, through Pathway Commons

TSPAN14 has its expression controlled by MEF2A.